# impaired balance

Organism: Mus musculus
Source: Mouse Genome Informatics, Mammalian Phenotype annotations of single-gene genotypes

reduced ability of an animal to maintain equilibrium

Genes whose perturbation gives this phenotype (145):
- Ank2 (ankyrin 2, brain): Ank2<tm1Bnt>/Ank2<tm1Bnt> PMID:9832558
- Jag1 (jagged 1): Jag1<Ndr>/Jag1<+> PMID:20081190
- baln: baln/baln
- Clrn1 (clarin 1): Clrn1<tm1.1Kuna>/Clrn1<tm1.1Kuna> PMID:19414487
- tmgc32: tmgc32/tmgc32
- baln5: baln5/baln5
- Cacna1a (calcium channel, voltage-dependent, P/Q type, alpha 1A subunit): Cacna1a<tm1Hssh>/Cacna1a<tm1Hssh> PMID:10611370; Cacna1a<smrl>/Cacna1a<smrl>; Cacna1a<m1Btlr>/Cacna1a<m1Btlr>; 1 more
- Itpr1 (inositol 1,4,5-trisphosphate receptor 1): Itpr1<opt>/Itpr1<opt>
- Hnrnph2 (heterogeneous nuclear ribonucleoprotein H2): Hnrnph2<em2Jpat>/Y PMID:37463454; Hnrnph2<em1Jpat>/Y PMID:37463454
- Ctsf (cathepsin F): Ctsf<tm1Hap>/Ctsf<tm1Hap> PMID:16508006
- Sptbn4 (spectrin beta, non-erythrocytic 4): Sptbn4<qv-10J>/Sptbn4<qv-10J>
- Myo6 (myosin VI): Myo6<Mhdatlc>/Myo6<+> PMID:10900098; Myo6<rsv>/Myo6<rsv> PMID:20224170; Myo6<em1Bcgen>/Myo6<+> PMID:31103816
- Myh10 (myosin, heavy polypeptide 10, non-muscle): Myh10<tm3Rsad>/Myh10<tm3Rsad> PMID:15034141
- Cntnap1 (contactin associated protein-like 1): Ccr10/Cntnap1<tm1Bhat>/Ccr10/Cntnap1<tm1Bhat> PMID:11395000
- Reln (reelin): Reln<rl>/Reln<rl> PMID:24539699; Reln<rl-7J>/Reln<rl-7J>; Reln<rl-4J>/Reln<rl-4J>
- Htt (huntingtin): Htt<tm2Detl>/Htt<tm2Detl> PMID:17715336; Htt<tm2Detl>/Htt<+> PMID:17715336
- Arx (aristaless related homeobox): Arx<tm1.1Ics>/Y PMID:29659809
- Arsa (arylsulfatase A): Arsa<tm1Gie>/Arsa<tm1Gie> PMID:11430883
- Ush1c (USH1 protein network component harmonin): Ush1c<dfcr-2J>/Ush1c<dfcr-2J> PMID:14519688; Ush1c<dfcr>/Ush1c<dfcr> PMID:14519688
- Atp2b2 (ATPase, Ca++ transporting, plasma membrane 2): Atp2b2<tm1Ges>/Atp2b2<tm1Ges> PMID:9668038; Atp2b2<Obv>/Atp2b2<Obv> PMID:18974863; Atp2b2<Elfin>/Atp2b2<Elfin> PMID:21325754; 1 more
- Dlg4 (discs large MAGUK scaffold protein 4): Dlg4<tm2.1Grnt>/Dlg4<tm2.1Grnt> PMID:20952458
- Gas1 (growth arrest specific 1): Gas1<tm1Fan>/Gas1<tm1Fan> PMID:11456442
- Dst (dystonin): Dst<dt-J>/Dst<dt-J> PMID:16087202
- Hmx2 (H6 homeobox 2): Hmx3/Hmx2<tm3Tlu>/Hmx3/Hmx2<tm3Tlu> PMID:15363417
- Ltn1 (listerin E3 ubiquitin protein ligase 1): Ltn1<lister>/Ltn1<lister> PMID:19196968
- Otog (otogelin): Otog<tm1Prs>/Otog<tm1Prs> PMID:10655058; Otog<twt>/Otog<twt> PMID:11178734; Otog<vbd>/Otog<vbd> PMID:26636018
- Pou4f3 (POU domain, class 4, transcription factor 3): Pou4f3<tm1Xia>/Pou4f3<tm1Xia> PMID:9256502
- Gnas (GNAS complex locus): Gnas<tm1Lsw>/Gnas<+> PMID:9671744
- Sptbn2 (spectrin beta, non-erythrocytic 2): Sptbn2<tm1Mjac>/Sptbn2<tm1Mjac> PMID:20371805
- Cyba (cytochrome b-245, alpha polypeptide): Cyba<nmf333>/Cyba<nmf333> PMID:18292807
- Afg3l2 (AFG3-like AAA ATPase 2): Afg3l2<Emv66>/Afg3l2<+> PMID:19625515
- Pah (phenylalanine hydroxylase): Pah<enu2>/Pah<enu2> PMID:8375656; Pah<enu3>/Pah<enu3> PMID:8375656
- Dib2: Dib2<1R>/Dib2<+>
- Art4 (ADP-ribosyltransferase 4): Do/Do
- Kif14 (kinesin family member 14): Kif14<tm1Tskk>/Kif14<tm1Tskk> PMID:23308235; Kif14<lag>/Kif14<lag> PMID:23308235
- Gena185: Gena185/Gena185<+>
- Gmfb (glia maturation factor, beta): Gmfb<tm1Lim>/Gmfb<tm1Lim> PMID:15451385
- Epm2a (epilepsy, progressive myoclonic epilepsy, type 2 gene alpha): Epm2a<tm1Kzy>/Epm2a<tm1Kzy> PMID:12019206
- Prrt2 (proline-rich transmembrane protein 2): Prrt2<tm1a(KOMP)Wtsi>/Prrt2<tm1a(KOMP)Wtsi> PMID:28007585
- Fam20c (FAM20C, golgi associated secretory pathway kinase): Fam20c<tm1Lex>/Fam20c<tm1Lex> PMID:22732358
- Bdnf (brain derived neurotrophic factor): Bdnf<tm1Jae>/Bdnf<tm1Jae> PMID:8139657; Bdnf<tm1Tbn>/Bdnf<tm1Tbn> PMID:7568031; Bdnf<tm1(Ntf3)Pern>/Bdnf<tm1(Ntf3)Pern> PMID:12620975
- Pde10a (phosphodiesterase 10A): Pde10a<tm1.1Njbr>/Pde10a<tm1.1Njbr> PMID:27058446
- Rest (RE1-silencing transcription factor): Rest<tm1.2Bban>/Rest<+> PMID:29961578
- Iglon5 (IgLON family member 5): Iglon5<em1(IMPC)Mbp>/Iglon5<em1(IMPC)Mbp> PMID:38370417
- Kif1a (kinesin family member 1A): Kif1a<tm1Noh>/Kif1a<tm1Noh> PMID:9548721
- Napa (N-ethylmaleimide sensitive fusion protein attachment protein alpha): Napa<hyh>/Napa<hyh> PMID:2364541
- baln2: baln2/baln2
- Cib3 (calcium and integrin binding family member 3): Cib3<em1Xuzg>/Cib3<em1Xuzg> PMID:37001993
- Srrm4 (serine/arginine repetitive matrix 4): Srrm4<bv>/Srrm4<bv> PMID:23055939
- Ddhd2 (DDHD domain containing 2): Ddhd2<tm1Crv>/Ddhd2<tm1Crv> PMID:25267624
- Ercc6 (excision repair cross-complementing rodent repair deficiency, complementation group 6): Ercc6<tm1Gvh>/Ercc6<tm1Gvh> PMID:9150142
- Pcdh15 (protocadherin 15): Pcdh15<av-2J>/Pcdh15<av-2J> PMID:11124469; Pcdh15<roda>/Pcdh15<roda> PMID:24044941
- Bloc1s6 (biogenesis of lysosomal organelles complex-1, subunit 6, pallidin): Bloc1s6<pa>/Bloc1s6<pa> PMID:5559839
- Nos1 (nitric oxide synthase 1, neuronal): Nos1<tm1Plh>/Nos1<tm1Plh> PMID:10077313
- Dib1: Dib1<1R>/Dib1<1R>; Dib1<1R>/Dib1<+>
- Ccr10 (C-C motif chemokine receptor 10): Ccr10/Cntnap1<tm1Bhat>/Ccr10/Cntnap1<tm1Bhat> PMID:11395000
- Spg7 (SPG7, paraplegin matrix AAA peptidase subunit): Spg7<tm1Eir>/Spg7<tm1Eir> PMID:14722615
- rsnd: rsnd<1R>/rsnd<1R>
- Hcn2 (hyperpolarization-activated, cyclic nucleotide-gated K+ 2): Hcn2<ap>/Hcn2<ap> PMID:19150498; Hcn2<m2Btlr>/Hcn2<m2Btlr>
- Scn8a (sodium channel, voltage-gated, type VIII, alpha): Scn8a<med-TgA4Bs>/Scn8a<med-TgA4Bs> PMID:7601440
- Dab1 (disabled 1): Dab1<tm2Cpr>/Dab1<tm2Cpr> PMID:10959835; Dab1<scm-6J>/Dab1<scm-6J>
- st (shaker-short): st/st PMID:16577598
- Hgs (HGF-regulated tyrosine kinase substrate): Hgs<tn>/Hgs<tn> PMID:6024256
- baln4: baln4/baln4
- Sgce (sarcoglycan, epsilon): Sgce<tm1Ygl>/Sgce<tm1Ygl> PMID:16099459
- ti (tipsy): ti/ti
- Abca2 (ATP-binding cassette, sub-family A member 2): Abca2<tm1Nina>/Abca2<tm1Nina> PMID:17488728
- Ppp2r5c (protein phosphatase 2, regulatory subunit B', gamma): Ppp2r5c<Gt(XP0444)Wtsi>/Ppp2r5c<Gt(XP0444)Wtsi> PMID:24425002
- Pycr2 (pyrroline-5-carboxylate reductase family, member 2): Pycr2<tm1.1Brre>/Pycr2<tm1.1Brre> PMID:32330411
- Htra2 (HtrA serine peptidase 2): Htra2<mnd2>/Htra2<mnd2> PMID:8325640; Htra2<mnd2>/Htra2<mnd2> PMID:9806835; Htra2<mnd2>/Htra2<mnd2> PMID:12009762; 1 more
- nur68: nur68/nur68
- Psap (prosaposin): Psap<tm2Ggb>/Psap<tm2Ggb> PMID:18480170
- Rgsc73: Rgsc73/Rgsc73<+>
- Ap1s2 (adaptor-related protein complex 1, sigma 2 subunit): Ap1s2<tm1Pschu>/Ap1s2<tm1Pschu> PMID:20203623
- Aadat (aminoadipate aminotransferase): Aadat<tm1Tag>/Aadat<tm1Tag> PMID:15282294
- Camk2b (calcium/calmodulin-dependent protein kinase II, beta): Camk2b<tm1.1Ics>/Camk2b<tm1.1Ics> PMID:25127391
- Plaa (phospholipase A2, activating protein): Plaa<em1Pmi>/Plaa<em1Pmi> PMID:28413018; Plaa<em1Pmi>/Plaa<tm1(NCOM)Cmhd> PMID:28413018
- Sacs (sacsin): Sacs<tm2Bebr>/Sacs<tm2Bebr> PMID:25260547; Sacs<tm2Bebr>/Sacs<+> PMID:25260547
- Ak9 (adenylate kinase 9): Ak9<em1Mdj>/Ak9<em1Mdj> PMID:38100419
- Wasf1 (WASP family, member 1): Wasf1<tm1Jsco>/Wasf1<tm1Jsco> PMID:12578964
- Aga (aspartylglucosaminidase): Aga<tm1Vk>/Aga<tm1Vk> PMID:9777961
- Fbxo41 (F-box protein 41): Fbxo41<tm1(KOMP)Vlcg>/Fbxo41<tm1(KOMP)Vlcg> PMID:26063905
- Espn (espin): Espn<je>/Espn<je> PMID:16588504
- Mapt (microtubule-associated protein tau): Mapt<tm1(Mecp2)Jae>/Mapt<tm1(Mecp2)Jae> PMID:15069197
- Tomt (transmembrane O-methyltransferase): Tomt<m1Btlr>/Tomt<m1Btlr> PMID:18794526
- nur69: nur69/nur69
- ssl: ssl/ssl
- Hsd17b2 (hydroxysteroid (17-beta) dehydrogenase 2): Hsd17b2<tm1Mpo>/Hsd17b2<tm1Mpo> PMID:18048640
- cod (cerebellar outflow degeneration): cod/cod
- Ireb2 (iron responsive element binding protein 2): Ireb2<tm1Roua>/Ireb2<tm1Roua> PMID:11175792
- nur39: nur39/nur39
- Atp7a (ATPase, copper transporting, alpha polypeptide): Atp7a<Mo-12H>/Atp7a<+>
- Aff1 (AF4/FMR2 family, member 1): Aff1<Rob>/Aff1<+> PMID:12629167
- Nox3 (NADPH oxidase 3): Nox3<het-3J>/Nox3<het-3J> PMID:15014044; Nox3<het-R96>/Nox3<het-R96> PMID:15014044; Nox3<het-R542>/Nox3<het-R542> PMID:15014044
- Maoa (monoamine oxidase A): Maoa<Tg(H2-K1-Ifnb1)8Seif>/Y PMID:7792602; Maoa<Tg(H2-K1-Ifnb1)8Seif>/? PMID:7792602
- Kcnj10 (potassium inwardly-rectifying channel, subfamily J, member 10): Kcnj10<tm1Lst>/Kcnj10<tm1Lst> PMID:10908613
- Aars1 (alanyl-tRNA synthetase 1): Aars1<sti>/Aars1<sti> PMID:16906134
- Ifitm1 (interferon induced transmembrane protein 1): Ifitm1<tm1.1Ieg>/Ifitm1<tm1.1Ieg> PMID:23115618
- Ctnnb1 (catenin beta 1): Ctnnb1<tm1(Nfkbia)Rsu>/Ctnnb1<+> PMID:11585809
- Polr3gl (polymerase (RNA) III (DNA directed) polypeptide G like): Polr3gl<tm1Rgr>/Polr3gl<tm1Rgr> PMID:32576691
- Tcf4 (transcription factor 4): Tcf4<tm1Zhu>/Tcf4<+> PMID:27568567
- Clp1 (CLP1, cleavage and polyadenylation factor I subunit): Clp1<tm1.1Pngr>/Clp1<tm1.1Pngr> PMID:23474986
- cir (circling): cir/cir PMID:17219777
- Robo3 (roundabout guidance receptor 3): Robo3<m1J>/Robo3<m1J>
- Slc26a4 (solute carrier family 26, member 4): Slc26a4<tm1.1Dontu>/Slc26a4<tm1.1Dontu> PMID:21811566; Slc26a4<em1Jgao>/Slc26a4<em1Jgao> PMID:31155292
- Lepr (leptin receptor): Lepr<m8Btlr>/Lepr<m8Btlr>
- Noxo1 (NADPH oxidase organizer 1): Noxo1<hslt>/Noxo1<hslt> PMID:16431374
- Grm1 (glutamate receptor, metabotropic 1): Grm1<rcw>/Grm1<rcw>
- Grin2c (glutamate receptor, ionotropic, NMDA2C (epsilon 3)): Grin2c<tm1Rsp>/Grin2c<tm1Rsp> PMID:9458051; Grin2c<tm2Rsp>/Grin2c<tm2Rsp> PMID:9458051
- nur52: nur52/nur52
- Bloc1s4 (biogenesis of lysosomal organelles complex-1, subunit 4, cappuccino): Bloc1s4<cno>/Bloc1s4<cno> PMID:11110696
- Ndufs4 (NADH:ubiquinone oxidoreductase core subunit S4): Ndufs4<tm1.1Rpa>/Ndufs4<tm1.1Rpa> PMID:18396137; Ndufs4<tm1.1Rpa>/Ndufs4<tm1.1Rpa> PMID:20534480
- Lpin2 (lipin 2): Lpin2<tm1Reue>/Lpin2<tm1Reue> PMID:22908270
- Nr4a3 (nuclear receptor subfamily 4, group A, member 3): Nr4a3<tm1Omc>/Nr4a3<tm1Omc> PMID:11784868
- Kcna1 (potassium voltage-gated channel, shaker-related subfamily, member 1): Kcna1<tm1Tem>/Kcna1<tm1Tem> PMID:9736643
- Vangl2 (VANGL planar cell polarity 2): Vangl2<Lp>/Vangl2<+> PMID:5955164
- Trpc3 (transient receptor potential cation channel, subfamily C, member 3): Trpc3<Mwk>/Trpc3<+> PMID:19351902
- nmf313: nmf313/nmf313
- Myo7a (myosin VIIA): Myo7a<sh1-1R>/Myo7a<sh1-1R>
- Fgf14 (fibroblast growth factor 14): Fgf14<tm1Dor>/Fgf14<tm1Dor> PMID:12123606
- Hmx3 (H6 homeobox 3): Hmx3/Hmx2<tm3Tlu>/Hmx3/Hmx2<tm3Tlu> PMID:15363417
- nur54: nur54/nur54
- Neurod4 (neurogenic differentiation 4): Neurod4<tm1Kag>/Neurod4<tm1Kag> PMID:11032813
- Slc25a12 (solute carrier family 25 (mitochondrial carrier, Aralar), member 12): Slc25a12<Gt(OST123999)Lex>/Slc25a12<Gt(OST123999)Lex> PMID:23216354
- Lyst (lysosomal trafficking regulator): Lyst<bg-J>/Lyst<bg-J>; Lyst<bg-2J>/Lyst<bg-2J>
- Kcnq1 (potassium voltage-gated channel, subfamily Q, member 1): Kcnq1<vtg-3J>/Kcnq1<vtg-3J>
- Dscam (DS cell adhesion molecule): Dscam<2J>/Dscam<2J> PMID:20715164
- Abcd2 (ATP-binding cassette, sub-family D member 2): Abcd2<tm1Apuj>/Abcd2<tm1Apuj> PMID:16223892
- Grid2 (glutamate receptor, ionotropic, delta 2): Grid2<ho-Nancy>/Grid2<ho-Nancy> PMID:11672610; Grid2<ho-4J>/Grid2<ho-4J> PMID:11672610; Grid2<ho-8J>/Grid2<ho-8J>; 1 more
- Tor1a (torsin family 1, member A (torsin A)): Tor1a<tm1Yql>/Tor1a<+> PMID:16242683; Tor1a<tm4.2Wtd>/Tor1a<tm4.2Wtd> PMID:26370418; Tor1a<tm2Wtd>/Tor1a<tm4.2Wtd> PMID:26370418
- skp: skp/skp
- Lama4 (laminin, alpha 4): Lama4<tm1Ktry>/Lama4<tm1Ktry> PMID:11809810
- Slc12a2 (solute carrier family 12, member 2): Slc12a2<K842*>/Slc12a2<K842*> PMID:24009395
- Lhfpl5 (lipoma HMGIC fusion partner-like 5): Lhfpl5<hscy-2J>/Lhfpl5<hscy-2J>
- Sod2 (superoxide dismutase 2, mitochondrial): Sod2<tm1(tetO-Sod2)Evbo>/Sod2<tm1(tetO-Sod2)Evbo> PMID:19293248
- Pex2 (peroxisomal biogenesis factor 2): Pex2<tm1Plf>/Pex2<tm1Plf> PMID:12746876; Pex2<tm1Plf>/Pex2<tm1Plf> PMID:9382874
- Ank1 (ankyrin 1, erythroid): Ank1<nb>/Ank1<nb> PMID:1716634
- Cers1 (ceramide synthase 1): Cers1<to>/Cers1<to> PMID:15248193
- Tmie (transmembrane inner ear): Tmie<sr>/Tmie<sr> PMID:17219777
- Pten (phosphatase and tensin homolog): Pten<tm1Engc>/Pten<tm1Engc> PMID:24470394
- Myo5a (myosin VA): Myo5a<d-l31J>/Myo5a<d-l31J>; Myo5a<d-l>/Myo5a<d-l>; Myo5a<d-l32J>/Myo5a<d-l32J>; 2 more
- nma (neuromuscular ataxia): nma/nma PMID:11003693
- Rora (RAR-related orphan receptor alpha): Rora<tm1Vgi>/Rora<tm1Vgi> PMID:9510031; Rora<sg-3J>/Rora<sg-3J>
- Vim (vimentin): Vim<tm1Cba>/Vim<tm1Cba> PMID:9888296
- Cib2 (calcium and integrin binding family member 2): Cib2<em1Xuzg>/Cib2<em1Xuzg> PMID:37001993

Identifier: MP:0001525
Parent terms: is a abnormal motor coordination/balance
